# Kupffer cell, Fetal liver

Organism: Mus musculus
Source: CellMarker 2.0
Tissue: Fetal liver
Condition: normal

Marker genes (2):
- C1qa (complement component 1, q subcomponent, alpha polypeptide): experiment (PMID 32690901)
- Cd68 (CD68 antigen): experiment (PMID 32690901)

Cell Ontology: CL:0000091
Papers: Comparative analysis of cell lineage differentiation during hepatogenesis in humans and mice at the single-cell transcriptome level. Cell research 2020 (PMID 32690901)
